Organism: Homo sapiens
Source: DSigDB
Evidence: text mining of abstracts

Genes named with it (2):
- PDE5A (phosphodiesterase 5A): PMID 21544084, 24285284, 22741044, 22769968, 23799908, 21054754
- DDR2 (discoidin domain receptor tyrosine kinase 2): PMID 21458153, 20412426, 21934637, 24868160, 24285284, 22741044

Compound: Udenafil
